dendritic spine head
Rattus norvegicus, Gene Ontology annotations

Distal part of the dendritic spine, that carries the post-synaptic density.

Identifier: GO:0044327
Parent terms: is a cellular anatomical structure; part of dendritic spine
Aspect: cellular component
Evidence codes: IDA direct assay; ISO sequence orthology; ISS sequence or structural similarity

Genes annotated directly (18):
- Gria2 (glutamate ionotropic receptor AMPA type subunit 2): located in, IDA PMID:11007883; IDA PMID:11978826
- Tacr3 (tachykinin receptor 3): located in, IDA PMID:9295096
- Dnm3 (dynamin 3): located in, IDA PMID:17880892
- Fus (Fus RNA binding protein): located in, IDA PMID:15843054
- Ppp1r1b (protein phosphatase 1, regulatory (inhibitor) subunit 1B): located in, IDA PMID:24058659
- Nrgn (neurogranin): located in, IDA PMID:8891262
- Srgap2 (SLIT-ROBO Rho GTPase activating protein 2): located in, ISS; ISO
- Grip1 (glutamate receptor interacting protein 1): located in, IDA PMID:11007883
- Atp1a3 (ATPase Na+/K+ transporting subunit alpha 3): located in, IDA PMID:21809413
- Gper1 (G protein-coupled estrogen receptor 1): located in, IDA PMID:22919059
- Rgs7bp (regulator of G-protein signaling 7 binding protein): located in, IDA PMID:18248908
- Ppp1r9b (protein phosphatase 1, regulatory subunit 9B): located in, IDA PMID:9275233
- Hpca (hippocalcin): located in, IDA PMID:20704590
- Fmr1 (fragile X messenger ribonucleoprotein 1): located in, IDA PMID:15028757
- Syne1 (spectrin repeat containing nuclear envelope protein 1): located in, IDA PMID:24191017
- Cacna1s (calcium voltage-gated channel subunit alpha1 S): located in, IDA PMID:24519419
- Cttn (cortactin): located in, IDA PMID:14684878
- Drd1 (dopamine receptor D1): located in, IDA PMID:21809413
